Gene list: hsa-miR-196b
Species: Homo sapiens
Database: Harmonizome dataset TargetScan Predicted Nonconserved microRNA Targets
Link: http://www.targetscan.org/cgi-bin/targetscan/vert_70/targetscan.cgi?mirg=hsa-miR-196b
Set type: microRNA
Association: target gene-microRNA associations predicted using nonconserved miRNA seed sequences
Measurement: association by computational motif search

Genes (188):
TKTL2, UGT2A2, DYNC2LI1, FCRL4, RBM12B, P2RY1, TRMT10A, RPS27A, UGT2A1, AUH, NDUFAF4, PRKG1, MCM9, GDF3, PTPRC, KLHL4, DAZ4, DAZ1, DAZ2, DAZ3, SULT2A1, TRHDE, RFC3, SNX24, SCCPDH,
CTSO, MTRNR2L4, SNX4, GDPD4, PRELID2, ATP1A2, PLN, PUM2, DFFA, NDUFB6, DDHD1, LONP2, PHF8, ZNF268, RNF10, RUFY1, GPRASP1, ZNF660, ZNF850, TMEM87A, GUF1, RPL35A, IBSP, PRICKLE1, FHIP1A,
XAF1, SLC9A2, SCUBE3, SDR9C7, TYRP1, IQCH, CTBS, GABRA2, RDH11, ZNF473, SLC25A5, USP48, TSTD3P, KRTAP24-1, FCRL1, SMC3, SYNPO2, PTGR1, PRR23A, MRC1, OPA3, TYW5, SCUBE2, TRMT1L, PLIN2,
GYS2, DNM3, TRPC3, EDNRB, PDK3, DOC2A, FAM43B, VPS33A, ZNF182, CD24, INF2, ALG14, CNOT7, AQP4, MAP3K21, CPA3, PCYOX1L, PARD3B, TEX9, THSD7A, RBM34, RTKN2, AKAP11, KLHDC7A, FAS,
TBC1D3B, MAP3K1, GDNF, FBXO47, NOSTRIN, SARAF, CDKN2B, MYH15, PRPF38A, ACAD8, C9orf72, DNAI4, BRAP, ALG10, CYP1A1, ADAM18, MAOA, MXRA7, CFAP44, RBM26, UGT3A1, PDE7B, ATP6V1A, ELMOD2, ORMDL1,
ATP5MG, NEK3, ZCCHC9, VIRMA, GCFC2, ARHGAP11A, SORCS1, PPT2, IQCJ, RAB29, FAM13C, OSTM1, DORIP1, MRPL34, CTXN2, MRPL45, ZNF280D, MAPK1, PABPC1L2A, SRP9, COL8A2, ZNF24, XCL1, STMP1, ISG20,
PTTG1IP, NRAS, NME9, SLC26A4, MITF, PANK2, ARSJ, LAMA4, SNAP91, CLEC2B, SLC35F4, ACSL6, PDCL, CRISP2, ODF2L, PDE12, SRRT, PTPN11, CYP4F8, A2ML1, ZNF655, GIN1, DPY19L4, C3orf38, AKNA,
HADH, CLEC4E, LDOC1, MED28, TRAF6, TIMM10B, ZNF385B, DNAJC21, FUNDC2, SH3BGRL, GUCY1A1, CCDC126, EP400
